Gene set: PMC7018718-41598 2020 59340 MOESM1 ESM.xlsx-Induced-10A-MCF7 Overlap-Up
Species: Homo sapiens
Database: Enrichr library Rummagene signatures
Study: PMC7018718
Set type: gene sets mined from supplementary tables of open-access papers
Resource: https://rummagene.com/

Labelled up (98):
ABHD3 ACTA2 ALPK1 ANKMY2 APAF1 ATF7IP2 BANP BLOC1S2 BTG2 CASP9 CDKL3 CDKN1A CLDN15 CSMD3 CSRP2 CTSK CYFIP2 DCP1A DDB2 DNAJB6 EPC1 EPHX1 GADD45A GBP1 GBP2
GBP3 GDF15 GPX8 GRHL3 GTF3C3 HBP1 HELQ HSPE1 HSPH1 LATS2 LIMK2 LRRC37A LRRC37A2 LRRC37A3 LRRC37B MAFG MDM2 MEF2A MRFAP1 MRFAP1L1 MRPL43 MST1 MST1L MVB12B NFAT5
P4HA2 PANX2 PARVB PHLDA3 PIDD1 PIGV PMAIP1 PPM1D PPP1R15A PPP4R3A PRDM1 PRKD2 PRMT2 PSPH RDH5 RIT1 RRM2B SESN1 SESN2 SLC5A10 SNX16 SPATA18 SPOCK2 SUSD6 TICAM2
TP53INP1 TPP1 TRIM23 TRIM52 TXNRD1 UBR3 UGT1A6 ULBP1 ULBP2 ULBP3 UNKL UQCC1 USP12 VN1R2 VN1R3 XPC YPEL2 YPEL5 ZDHHC1 ZNF23 ZNF346 ZNF654 ZSWIM3
